Organism: Mus musculus
Source: DIANA-TarBase v9

Targets supported by HITS-CLIP (46):
- Abi1 (abl interactor 1)
- Atp2b1 (ATPase, Ca++ transporting, plasma membrane 1)
- Bloc1s1 (biogenesis of lysosomal organelles complex-1, subunit 1)
- Brd4 (bromodomain containing 4)
- Btg2 (BTG anti-proliferation factor 2)
- Cdcp1 (CUB domain containing protein 1)
- Commd1b
- Desi2 (desumoylating isopeptidase 2)
- Dgke (diacylglycerol kinase, epsilon)
- Dhcr24 (24-dehydrocholesterol reductase)
- Dock8 (dedicator of cytokinesis 8)
- Eif2ak3 (eukaryotic translation initiation factor 2 alpha kinase 3)
- Ggnbp2 (gametogenetin binding protein 2)
- Gm21969
- Gtpbp4 (GTP binding protein 4)
- Iffo2 (intermediate filament family orphan 2)
- Ilkap (integrin-linked kinase-associated serine/threonine phosphatase 2C)
- Irf4 (interferon regulatory factor 4)
- Itpr1 (inositol 1,4,5-trisphosphate receptor 1)
- Klhl2 (kelch-like 2, Mayven)
- Lrrc32 (leucine rich repeat containing 32)
- Map2k3 (mitogen-activated protein kinase kinase 3)
- Mideas (mitotic deacetylase associated SANT domain protein)
- Mogs (mannosyl-oligosaccharide glucosidase)
- Mospd2 (motile sperm domain containing 2)
- Naa50 (N(alpha)-acetyltransferase 50, NatE catalytic subunit)
- Net1 (neuroepithelial cell transforming gene 1)
- Nucleolin (nucleolin multifunctional protein)
- Osm (oncostatin M)
- Per2 (period circadian clock 2)
- Pex2 (peroxisomal biogenesis factor 2)
- Prkci (protein kinase C, iota)
- Prpf8 (pre-mRNA processing factor 8)
- Rab8b (RAB8B, member RAS oncogene family)
- Riok3 (RIO kinase 3)
- Rpa1 (replication protein A1)
- Spag9 (sperm associated antigen 9)
- Srsf2 (serine and arginine-rich splicing factor 2)
- Tmem128 (transmembrane protein 128)
- Tmem59 (transmembrane protein 59)
- Tubb6 (tubulin, beta 6 class V)
- Ubfd1 (ubiquitin family domain containing 1)
- Vps37a (vacuolar protein sorting 37A)
- Wasl (WASP like actin nucleation promoting factor)
- Yars1 (tyrosyl-tRNA synthetase 1)
- Zc3h13 (zinc finger CCCH type containing 13)

microRNA: mmu-miR-7211-3p
